Relations of Homo sapiens PGF in MSigDB transcription factor motif sets, through Pathway Commons

PGF has its expression controlled by AR; CBFA2T2; CBFA2T3; CRX; ESR1; ESRRA; ETS2; GTF3A; HNF4A; LEF1; MAF; MYOD1; NF1; NKX2-1; NR2F2; PAX4; PAX5; PITX2; PPARA [PMID 19710929]; REPIN1; RUNX1; RXRB; SP1; STAT3; TCF12.
PGF has its expression controlled by TEAD1; TFAP4; ZIC1.